GO term: mitochondrial transcription
Species: Homo sapiens
Database: Gene Ontology annotations
Description: The synthesis of RNA from a mitochondrial DNA template, usually by a specific mitochondrial RNA polymerase.
Identifier: GO:0006390
Synonyms: transcription from mitochondrial promoter
Parent terms: is a mitochondrial RNA metabolic process; is a DNA-templated transcription; part of mitochondrial gene expression
Child terms with annotated genes: transcription initiation at mitochondrial promoter (4); transcription elongation by mitochondrial RNA polymerase (1); termination of mitochondrial transcription (2)
Aspect: biological process
Evidence codes: IBA biological aspect of ancestor; IDA direct assay; IEA electronic annotation; IMP mutant phenotype; TAS traceable author statement

Genes annotated directly (7):
- FOXO3 (forkhead box O3): involved in, IMP (happens during cellular response to glucose starvation) PMID:29445193; IEA
- TWNK (twinkle mtDNA helicase): involved in, IMP PMID:18971204
- MRPL12 (mitochondrial ribosomal protein L12): involved in, IDA PMID:17337445
- SLC25A33 (solute carrier family 25 member 33): involved in, IMP PMID:20453889
- TFB2M (transcription factor B2, mitochondrial): involved in, IDA PMID:12068295
- TFAM (transcription factor A, mitochondrial): involved in, IMP PMID:22037171; IDA PMID:2628167; IEA
- POLRMT (RNA polymerase mitochondrial): involved in, TAS PMID:17337445; IDA PMID:21278163; IBA

Further genes annotated to more specific terms (4):
MTERF1 MTERF2 TEFM TFB1M
